# Kibra-ex-mer complex (KEM)

Organism: Drosophila melanogaster
Source: FlyBase gene groups

Members (3):
- kibra (kibra)
- Mer (Merlin)
- ex (expanded)

Identifier: FBgg0000914
